# hsa-miR-3926

Organism: Homo sapiens
Source: Harmonizome dataset TargetScan Predicted Conserved microRNA Targets
Set type: microRNA
Association: target gene-microRNA associations predicted using conserved miRNA seed sequences
Measurement: association by computational motif search

Genes (332):
UBR7, RYK, ESYT2, ENPP1, NCMAP, THAP5, ADGRD1, LSM12, XPO4, YIPF4, CYSTM1, CCER1, EIF4EBP2, CPSF6, KCNG3, HABP2, JAM3, TBK1, ZNF423, SRP14, AREL1, DSTYK, RABGAP1, RBMXL1, RBMX,
SATB1, TATDN2, ABLIM3, SCRT2, ANKIB1, KIAA1549, LOXL1, BAGE2, PTX3, BAGE5, BAGE4, TLL2, COASY, TPD52, CRTAP, KANSL1, ADGRB3, FOXG1, BAGE3, PIGA, PTPRB, RNF146, MOB1B, C11orf58, EPG5,
POGZ, SLC39A11, CLDN2, TSHZ2, ZNF80, CLTC, BRAP, DCP1A, GPRC5B, RBMXL2, FBXO32, MON2, AFDN, IGSF3, ATXN3, DPY19L3, FCHSD2, TNS4, BIRC6, AFG1L, DPYSL5, PRICKLE2, UTRN, C1QBP, ATP8B2,
POU2F2, TFRC, PHLDA3, RIPOR2, MAP3K13, PTMA, EAF1, ATP6V1D, DIP2A, AQP1, KDSR, MID2, FAM53C, TGFA, VDAC3, STAC2, ARID3B, GNAZ, NIPAL4, SYNE2, CDH11, PDE8B, ESRRA, TMX1, PAQR3,
ZNF24, MBTPS2, SCN4A, PAX6, DLG1, VDAC2, PLEKHO2, DSEL, ENDOD1, SYNPO, FLRT3, EEIG1, DNAJB14, GCLM, PHF13, FAT2, EFHD2, PRPS1, PSD2, ALPL, BLTP3A, BTG2, BLCAP, ZC3H7B, KRR1,
OPN1LW, EDA2R, PRRC2B, OPN1MW, OPN1MW2, NAA15, RNF41, PIAS3, TNFAIP1, MICOS10, PARP16, NEK8, ELK1, GNAO1, GYS1, SUMO1, FBXL5, ZNF280C, AAK1, APBA2, MMP24, NEO1, SP8, LCOR, TSC22D2,
EEF1A1, RPGRIP1L, TTC28, P4HB, AHCY, JCAD, BACH1, SLC66A2, SMC6, ZNF81, SDC2, CNOT1, HOMER1, TENM4, KCNE4, MAPT, MESP1, CCL28, TNRC6A, PNRC1, G6PC2, CELF3, TOMM70, SBK1, PRELID2,
CKB, PLAU, GPCPD1, ARIH2, BTG1, PDPR, FAM53B, CLSPN, MATR3, MYO5C, UST, GAREM2, DIP2B, KLF12, SNX11, CCDC50, SRSF2, RAB35, FBXO45, PNP, MYO6, ATXN1, MIEF1, POLR3A, LARGE1,
ARNT, SP4, KDR, ACOT7, IL17RD, ZNF362, FGF1, KDM6B, GDF6, CXorf38, PLEKHH3, FBXL20, DIO2, OSR1, TSTD2, KCNN1, RCOR3, FMR1, CMTM4, FBN1, STK35, MED13, ZNF532, PTBP1, ROBO4,
GSK3B, C2orf69, MAPK8IP3, TSPAN3, MCF2L, SGSM2, DEDD2, AK2, BCL2L2, ST3GAL3, GRIA1, CENPBD1P, STARD8, CARNS1, CIT, CBFA2T2, OSBP2, SLC1A4, INTS6, ONECUT2, KPNA3, MAF, NCKIPSD, RECQL5, KLHL24,
ATP8A1, SYNGAP1, ANTXR1, OTX1, TOM1L2, RALBP1, CSRNP3, CEP350, TET3, RAB11A, GLIPR2, PTPN3, FOXA3, HIP1, ATP11A, NUFIP2, CPLX2, ZEB1, ZDHHC15, DHCR24, DYRK1A, SRP72, ANKRD12, FZD1, KLF16,
NDST1, CBX5, NT5DC3, KPNA6, TRAM2, RIMKLA, EMP1, MEGF9, LYPLA2, ANKFY1, DDHD1, CLIC5, FAM169A, RAB11FIP5, SHE, CCBE1, PLPP7, L2HGDH, FMO2, KCNN3, STK4, CCND2, XIAP, MAP3K2, ARK2C,
SFMBT2, C1orf21, ANKRD52, RRP15, IPO9, KPNA1, CERS6, QKI, BNC2, DICER1, ARFGEF2, RAB14, DOK6, LONRF2, B4GALT5, MEF2D, KLHL42, EDEM3, CAMK2A, NEMP1, THRB, IGF1, DDX6, MIB1, FAT3,
LIMD1, NUDCD3, CTNND1, TRAF3, GPR26, FMN1, NOS1

Link: http://www.targetscan.org/cgi-bin/targetscan/vert_70/targetscan.cgi?mirg=hsa-miR-3926
